# renal-hepatic-pancreatic dysplasia

Organism: Caenorhabditis elegans
Source: Alliance of Genome Resources disease annotations
Evidence codes: IEA electronic annotation

A physical disorder characterized by pancreatic fibrosis, renal dysplasia and hepatic dysgenesis; it is usual fatal soon after birth.

Associated genes (1):
- nekl-1 (non-specific serine/threonine protein kinase): implicated via orthology, IEA based on NEK8 (Hsa)

Identifier: DOID:0060259
Synonyms: Ivemark's syndrome; RHPD
Parent terms: is a physical disorder; is a pancreas disease; is a cystic kidney disease; is a liver disease
